Organism: Rattus norvegicus
Source: Gene Ontology annotations
Aspect: biological process
Evidence codes: IEP expression pattern

Genes annotated directly (2):
- Kif1b (kinesin family member 1B): involved in, IEP PMID:23263842
- Kif5a (kinesin family member 5A): involved in, IEP PMID:23263842

Further genes annotated to more specific terms (2):
- Sirt1 (sirtuin 1)
- Nos3 (nitric oxide synthase 3)

GO term: response to rotenone
Any process that results in a change in state or activity of a cell or an organism (in terms of movement, secretion, enzyme production, gene expression, etc.) as a result of a rotenone stimulus.
Identifier: GO:1904647
Parent terms: is a response to ketone
Child terms with annotated genes: cellular response to rotenone (2)
